# polycystic ovary syndrome

Organism: Drosophila melanogaster
Source: Alliance of Genome Resources disease annotations
Evidence codes: IEA electronic annotation

An ovarian dysfunction that is characterized by hyperandrogenism, polycystic ovaries, hirsutism, oligomenorrhea or amenorrhea, anovulation and excessive body weight.

Associated genes (26):
- Cyp4p1 (Cytochrome P450 4p1): marker via orthology, IEA based on Cyp19a1 (Rno)
- Cyp4ad1 (Cytochrome P450 4ad1): implicated via orthology, IEA based on CYP19A1 (Hsa) | marker via orthology, IEA based on Cyp19a1 (Rno)
- tai (taiman): implicated via orthology, IEA based on Ncoa2 (Rno)
- Akt (Akt kinase): implicated via orthology, IEA based on Akt2 (Mmu)
- dnc (dunce): marker via orthology, IEA based on Pde4d (Rno) | implicated via orthology, IEA based on Pde4d (Rno)
- CG7724 (uncharacterized protein): marker via orthology, IEA based on HSD3B2 (Hsa), Hsd3b1 (Rno)
- spo (spook): marker via orthology, IEA based on CYP17A1 (Hsa) | implicated via orthology, IEA based on CYP1A1 (Hsa)
- Snmp2 (Sensory neuron membrane protein 2): implicated via orthology, IEA based on Cd36 (Rno)
- Fs (Follistatin): implicated via orthology, IEA based on FST (Hsa)
- ple (pale): marker via orthology, IEA based on Th (Rno)
- Cyp312a1 (Cytochrome P450 312a1): implicated via orthology, IEA based on CYP19A1 (Hsa) | marker via orthology, IEA based on Cyp19a1 (Rno)
- Snmp1 (Sensory neuron membrane protein 1): implicated via orthology, IEA based on Cd36 (Rno)
- Dop1R2 (Dopamine 1-like receptor 2): marker via orthology, IEA based on Adra1a (Rno), Adra1b (Rno), Adra1d (Rno)
- Hr96 (Hormone receptor-like in 96): implicated via orthology, IEA based on VDR (Hsa)
- ARY (Aldo-keto reductase on Y): marker via orthology, IEA based on Akr1c3 (Rno)
- Cyp4g1 (Cytochrome P450 4g1): marker via orthology, IEA based on Cyp19a1 (Rno)
- CG10638 (uncharacterized protein): marker via orthology, IEA based on Akr1c3 (Rno)
- Octbeta2R (Octopamine beta2 receptor): marker via orthology, IEA based on Adrb2 (Rno), Adrb3 (Rno)
- spok (spookier): implicated via orthology, IEA based on CYP1A1 (Hsa)
- CG9436 (uncharacterized protein): marker via orthology, IEA based on Akr1c3 (Rno)
- Cyp4d2 (Cytochrome P450 4d2): marker via orthology, IEA based on Cyp19a1 (Rno)
- Octbeta3R (Octopamine beta3 receptor): marker via orthology, IEA based on Adrb2 (Rno), Adrb3 (Rno)
- CycD (Cyclin D): implicated via orthology, IEA based on cyd-1 (Cel)
- Cyp4d1 (Cytochrome P450 4d1): marker via orthology, IEA based on Cyp19a1 (Rno)
- ATPsynbeta (ATP synthase, beta subunit): marker via orthology, IEA based on Atp5f1b (Rno)
- Spn28Dc (Serpin 28Dc): marker via orthology, IEA based on SERPINE1 (Hsa)

Identifier: DOID:11612
Synonyms: hyperandrogenemia; multicystic ovaries; PCO; PCO1; PCOS; PCOS1
Parent terms: is a ovarian dysfunction; is a syndrome; is a ovarian cyst
